Set: p2ry14
Species: Homo sapiens
Database: Harmonizome dataset GeneRIF Biological Term Annotations
Description: purinergic receptor P2Y, G-protein coupled, 14. The product of this gene belongs to the family of G-protein coupled receptors, which contains several receptor subtypes with different pharmacological selectivity for various adenosine and uridine nucleotides. This receptor is a P2Y purinergic receptor for UDP-glucose and other UDP-sugars coupled to G-proteins. It has been implicated in extending the known immune system functions of P2Y receptors by participating in the regulation of the stem cell compartment, and it may also play a role in neuroimmune function. Two transcript variants encoding the same protein have been identified for this gene. [provided by RefSeq, Jul 2008] (NCBI Entrez Gene Database, 9934)
Set type: biological term
Association: gene-biological term associations from literature-supported statements describing functions of genes
Measurement: association by literature curation

Genes (2):
- CXCL8 (C-X-C motif chemokine ligand 8)
- P2RY14 (purinergic receptor P2Y14)
